regulation of exit from mitosis (GO:0007096)
Caenorhabditis elegans, WormEnrichr library GO Biological Process AutoRIF Predicted zscore

Set type: genes predicted for the term from their co-expression with genes already linked to it

Genes (200):
age-1 aho-3 air-1 anat-1 apb-1 apx-1 arl-8 arx-2 arx-3 C04B4.2 C05C10.5 C09G9.1 C14C11.7 C16C10.1 C35D10.10 C36A4.4 C49C3.6 C50B6.3 C50E3.5 cash-1 ccz-1 cdc-42 cdc-48.1 ced-2 ced-3
ceh-38 cfim-1 chin-1 cki-2 cks-1 cni-1 cpb-3 cpna-3 cyb-2.1 cyb-2.2 D1007.4 daf-18 dhfr-1 dnc-6 dvc-1 ekl-4 emc-6 epn-1 exc-4 F07H5.10 F11A10.5 F23D12.2 F25G6.8 F31B9.3 F32D1.7
F35C11.5 F36D4.5 F43G9.4 F47D12.9 F48A11.4 F48C1.5 F53F10.8 F54D10.5 F56C11.5 F56C9.3 F57A10.4 F59E12.9 fath-1 fem-2 flcn-1 fnta-1 fsn-1 gld-3 gls-1 gras-1 hsb-1 hsf-1 hxk-1 ing-3 jamp-1
jmjd-2 K04G7.1 K07A1.15 kin-19 lat-1 let-607 let-70 let-92 lin-26 lmd-1 lsy-22 ltah-1.1 M01B12.4 M01E5.3 M01E5.4 maco-1 marc-3 mbk-2 meg-1 mek-1 memi-3 mex-1 mex-5 mex-6 mig-22
mina-1 mpk-1 mrg-1 mvb-12 nfyb-1 nmat-2 npp-7 nse-1 nuaf-6 num-1 nyn-2 oma-2 ooc-3 oops-1 pal-1 par-3 pgm-3 picc-1 pie-1 pigc-1 pigu-1 plin-1 plp-1 plst-1 pos-1
pph-4.2 praf-3 prom-1 prx-14 puf-5 puf-6 pup-2 pyk-1 R05H10.3 R13A5.7 ran-5 rnf-5 rnp-1 rpn-7 rpt-1 sam-4 samp-1 sao-1 sel-11 set-14 slrp-1 snpn-1 spat-1 spe-39 spk-1
spn-4 sqv-3 sqv-5 srdf-3 sup-17 T02E1.2 T03F1.12 T11G6.5 T12G3.6 T13F2.6 T20F5.6 T25D3.4 tag-266 tag-321 tag-353 tbc-20 tbp-1 tbx-36 tdpt-1 tmem-39 tram-1 tres-1 ubc-13 unc-50 unc-61
usip-1 W02D3.4 W06B4.1 wdr-20 wdr-4 wee-1.3 xpo-2 Y105E8A.14 Y106G6H.8 Y37E11AM.2 Y48G1C.12 Y50D4C.6 Y54G11A.9 Y57G11C.33 Y65B4BL.7 Y73B6BL.23 Y75D11A.3 Y76A2B.4 Y87G2A.18 ZC53.1 zif-1 zipt-11 ZK484.3 ZK829.9 zyg-11
